Jacaratia mexicana: curated Gene Ontology annotations
Source: UniProt-GOA
Evidence codes: IDA direct assay

cysteine-type peptidase activity (molecular function, GO:0008234)
- P84346 (Mexicain): enables, IDA PMID:17452780
